Golgi vesicle transport (GO:0048193)
Danio rerio, FishEnrichr library GO Biological Process 2018

Set type: genes annotated to a Gene Ontology biological process

Genes (51):
trappc1, sec22bb, nrbp1, zw10, gosr2, si:ch211-225b10, trappc3, copz2, trappc8, sec23ip, sar1ab, rab1aa, golph3l, golph3, sec31b, gosr1, rab6ba, nrbp2a, trappc4, ergic1, si:ch211-255i20, copb1, cog6, nrbp2b, arcn1a,
sec22ba, stx18, copz1, snx1b, rab1ab, ergic3, tmed10, cog5, arcn1b, sec31a, rab6bb, atp9b, tbc1d20, cog4, bcap29, copb2, cog7, mppe1, snx1a, cog8, cog3, trappc5, ergic2, cog2, tmed9,
rab33a
